# glucan 1,3-alpha-glucosidase activity

Organism: Canis lupus familiaris
Source: Gene Ontology annotations
Aspect: molecular function
Evidence codes: IEA electronic annotation

Catalysis of the hydrolysis of terminal (1->3)-alpha-D-glucosidic links in 1,3-alpha-D-glucans.

Genes annotated directly (1):
- GANAB (glucosidase II alpha subunit): enables, IEA

Identifier: GO:0033919
Parent terms: is a alpha-glucosidase activity
